# membrane repolarization during ventricular cardiac muscle cell action potential (GO:0098915)

Organism: Homo sapiens
Source: miEAA, GO Annotations indirect mature

microRNAs (74):
hsa-miR-1-3p hsa-miR-106a-5p hsa-miR-106b-5p hsa-miR-1205 hsa-miR-1253 hsa-miR-1275 hsa-miR-1286 hsa-miR-1288-3p hsa-miR-133a-3p hsa-miR-133b hsa-miR-17-5p hsa-miR-20a-5p hsa-miR-20b-5p hsa-miR-28-5p hsa-miR-302a-3p hsa-miR-302b-3p hsa-miR-302c-3p hsa-miR-302d-3p hsa-miR-302e hsa-miR-3139 hsa-miR-328-3p hsa-miR-335-5p hsa-miR-34a-5p hsa-miR-361-3p hsa-miR-372-3p
hsa-miR-373-3p hsa-miR-4281 hsa-miR-4418 hsa-miR-4426 hsa-miR-4434 hsa-miR-4446-3p hsa-miR-4492 hsa-miR-4498 hsa-miR-4505 hsa-miR-4516 hsa-miR-4525 hsa-miR-4647 hsa-miR-4662b hsa-miR-4665-5p hsa-miR-4722-5p hsa-miR-4723-5p hsa-miR-4731-5p hsa-miR-4768-3p hsa-miR-5001-5p hsa-miR-5003-3p hsa-miR-5010-5p hsa-miR-509-3-5p hsa-miR-509-5p hsa-miR-512-3p hsa-miR-519d-3p
hsa-miR-520a-3p hsa-miR-520b-3p hsa-miR-520c-3p hsa-miR-520d-3p hsa-miR-520e-3p hsa-miR-526b-3p hsa-miR-556-3p hsa-miR-5698 hsa-miR-5703 hsa-miR-5787 hsa-miR-6085 hsa-miR-625-5p hsa-miR-637 hsa-miR-6814-5p hsa-miR-6825-5p hsa-miR-6870-5p hsa-miR-7-5p hsa-miR-708-5p hsa-miR-7106-5p hsa-miR-7111-5p hsa-miR-762 hsa-miR-765 hsa-miR-873-5p hsa-miR-93-5p
